Organism: Homo sapiens
Source: Harmonizome dataset ENCODE Histone Modification Site Profiles
Set type: histone modification site profile
Association: gene-histone modification site profile associations by modification of histone near gene in cell line
Measurement: histone DNA-binding by ChIP-seq

Genes (2162):
CCDC134, BCL2L1, ATAD2B, BTBD10, ASCL1, ATP9B, ACTN3, ALAS1, BRF1, ACTR3C, CDK5R1, ARHGAP10, AFAP1-AS1, ARHGAP19-SLIT1, APOOL, ADARB1, C14orf39, CDK5R2, APBB2, BLZF1, BPGM, CDCA7L, DEPP1, APP, CCDC3,
AARS2, ACTC1, ARHGAP19, ADGRA2, RIOX1, CDKN2B, BLVRB, CASK, CCS, FIMP1, CCDC74B, CABLES2, ANKMY1, BCL3, AGO1, BTC, B3GNT1, ARHGEF37, ARRDC3, ATF6, C6orf132, C12orf60, CASD1, CCDC81, CAST,
CCDC6, C1orf35, CENPW, ATXN7L3B, CD320, CAPG, CCDC38, BCAS3, CCDC146, C2orf72, CENPB, UQCC6, AARD, ANGPTL2, ANKLE1, ACADSB, C19orf73, ACIN1, BBIP1, TOP6BL, CCDC89, C1orf198, CFAP418, C19orf53, CFAP97D1,
LINC02908, LINC02909, C22orf23, BCL9, ATXN1L, ADAMTS1, ADM, ARID1B, C9orf72, CCDC50, CRYBG1, ACBD4, INTS15, ARL1, KNL1, CCDC68, FAM241B, CAMKMT, WDCP, ARL2-SNX15, BTBD6, ANG, ARSD, CEP164, BRWD3,
ARSI, BCKDHB, ARL6, ATXN2L, NOCT, ANO8, BLMH, AP3B1, AKR1A1, BCL2L2-PABPN1, CCR10, C16orf89, ANAPC16, BRINP3, ATP6V1H, CCNL1, ATP5MC3, CBFA2T2, CBY1, C17orf58, ARHGAP24, AEBP1, ALDH1A2, CENPK, BRF2,
ATP1B1, DRC2, CCDC144BP, BRME1, ANKRD9, NAXE, BOC, BTBD19, AK7, ATP1B3, ARHGAP31, ABHD2, C2CD3, BCL6, CCDC124, ACLY, ABI3BP, ANGEL1, CAMK1G, ATP8A2, ALCAM, ATP8B2, ANKK1, APPBP2, ADAT2,
ACTR3B, ARF5, AHR, ALOXE3, ATF3, ATP5F1A, BICDL1, CAPNS1, BARX2, SLIRP-OT1, DNAAF9, ABHD13, APOC1, ALDH1L1, ATP6V1F, ARID5B, BMPR1A, AGO4, CANX, CAMSAP2, C9orf85, C5orf63, CAMKK1, ALG10, BMF,
AMOTL1, BACE1, FERRY3, CCDC9, AMDHD1, AKAP5, ADGRG6, BOD1, ARHGEF1, ADRB1, AMFR, CBL, CAPN2, CCDC86, CABYR, AGA, YWHAH-AS1, ADCY9, ABHD18, ABI3, CDH15, CCSER1, APCDD1L, ARHGEF9, CCAR1,
CACTIN-AS1, ARFGEF2, METTL26, ABCD1, ANO10, BEND3, ACP1, ARHGAP12, ADAM33, AP2B1, ASNSD1, CEBPD, CDK2AP2, CLMB, ARHGEF11, CELSR3, ADI1, BOLA3-DT, ARHGAP23, ADH5, CENPP, CBX8, BMS1, C11orf52, CDC73,
CCT8, ASAP2, AKR7L, CASC3, AGPAT1, SGF29, C19orf44, ARPC2, ABCA17P, ACOT7, CACNA1G, BAG4, ARPC4, BNC2, ATP5MF-PTCD1, ARFGEF1, CD81, BRIX1, CFAP263, CACNA1F, FMC1, C8orf76, CCDC157, AKAP8L, BYSL,
ATP6V0A2, CDCA7, AKIRIN2, BTG4, AKAP7, CCNJ, AQP11, CASP8, CENPH, ANO6, BCL10, SELENOH, CBX3P2, ATRAID, BRD9, SAMTOR, CBX1, ACSS2, BOD1L1, ABHD17C, ABCB7, ARHGAP5, CCDC110, ANKRD44, CDC42EP4,
CDH18, ATP5MG, BCHE, CCDC88C, CCDC83, BMP3, CC2D1B, CEBPB, CDK20, B4GALNT3, ATP5ME, ALDOC, ALPK2, BHLHA15, CD44, ATP5F1C, ANKRD18A, B3GNT9, ADCY3, QNG1, CELF1, AGGF1, AKT3, ARIH2OS, TMEM266,
CDK6, C5orf15, CDH4, CACNB4, BTBD2, AREL1, ABHD12, CDKN2B-AS1, ALOX5, ATG13, ANKRD39, BRWD1-AS1, AFG3L2, ANGPTL4, HDHD5-AS1, APH1A, BRD7, CCNC, ASXL3, ABLIM2, BLOC1S4, CCT6A, ACTR2, C21orf58, CENPL,
AIP, CAP2, ANKRD42, CACYBP, ATP7B, ADIPOR2, CCDC171, ARHGEF18, CASP7, ATP11A, ATN1, KYAT1, ARL3, ARL6IP6, BRIP1, ATG4B, C6orf141, C11orf65, CACNA1S, ACAT1, CCDC184, BAZ1B, CDKN1B, ACBD5, ARV1,
CCZ1B, ARMH4, C7, PRMT2IP, ARL15, ACADL, CCDC8, BAG2, AGPAT2, BNIP2, ADSL, ANKRD11, CACNG6, BHMT2, C14orf119, ATPAF2, BRAF, ANKRD53, ATOH7, ADAMTS14, BBS4, AMPH, CD8A, ANKRD31, RLIG1,
CASP3, AURKA, AIG1, CSTPP1, ABAT, ARMCX5, ARHGAP17, ACRBP, C12orf75, ACTN1, CALM1, CELSR1, ATG4C, ADAMTS10, AFF4, ACBD3, BCKDK, ABCC10, ANKRD13D, ADAM22, ARHGAP29, CCDC28A, CD34, B3GNT5, ASB16-AS1,
ACOT2, LINC02913, CCNB2, AMIGO2, BAX, ATP6V1D, AURKC, ARL2BP, CAAP1, CACNB2, BDNF, RTL10, CDC6, ARID3C, ACTN4, C6orf118, CARNMT1, ABHD10, C3orf38, BTBD7, ARHGAP1, ART3, ACP5, CCNT2, CDH13,
BORCS6, B3GALT6, ATL1, C8orf44-SGK3, C11orf91, C3orf18, CASP12, ARGLU1, ANAPC2, AAMP, ABLIM3, ATE1, ACADS, GPAT3, ANKRD16, BCAT1, CCT5, AFMID, CASP8AP2, ASIC1, ANKRD30BL, ADGRB2, ACVR2A, CAMK4, ABCB8,
CAMK2N1, CBFB, CEP131, CCND3, AMPD2, ARFGAP3, RIMOC1, C9orf43, CDK11B, CDCA4, BRSK1, CENPN, ANKRD10, ADCK5, ADAMTS8, VSIR, CAP1, CCDC144CP, CDCA3, ODAD2, ADGRL1, PEAK3, CCDC92, CCNL2, CABLES1,
ATR, BORA, BMI1, CDKN2D, ABT1, AK8, AIMP1, ADRM1, CCNB1, ATG10, CFAP276, ALG6, ADAM12, B3GAT3, CCZ1, B3GAT2, CD47, CZIB, ARL13B, API5, BRCC3, ATP6V1G2, B9D2, COQ8A, CASKIN2,
CDK10, CAV1, PALM2AKAP2, BIVM, AMOT, AK4, ACOT13, CALCOCO2, C4orf33, ABL2, AP5Z1, AMZ2P1, ARHGEF26-AS1, COXFA4L3, B4GALT6, ACO1, C19orf48P, CENPC, AK5, SPRING1, MICOS13, ATF7IP2, INSYN1, APC, ATP5PB,
CASP9, ANKRD37, ANKRD34B, CECR3, ALDH16A1, INTS13, CCDC181, IRX2-DT, ACER2, NAXD, ANAPC11, APEH, ATXN2, CCDC150, APEX2, AHSA1, ARMH1, CA8, ACSM3, ATOX1, PIERCE1, COQ8B, CCDC28B, CELSR2, BLOC1S2,
ZFTA, CCDC14, CARINH, RUSF1, ACSL3, AGTR1, AARSD1, SNHG28, ARL16, BLVRA, ANP32A, ARPIN, CCAR2, ANKRD36, CCDC117, BACH1, CDKN1C, APOM, C9orf78, ARRDC2, ANKRD18B, GRK2, TEDC1, ADAMTS17, ASB8,
ATP11B, ADA, ANKRD27, AKT1, BRD8, ACD, BGN, C4orf46, CAPN15, ARPC4-TTLL3, CDC42BPG, CATSPERE, CD83, AP3M1, C2orf76, ADAP2, BTN2A1, ADHFE1, CARM1, ATP6V1E1, NOPCHAP1, CCDC69, CCDC82, WASHC3, ANXA7,
CCDC57, ALKBH5, CCDC78, ACTR6, ACSS1, RAB5IF, CCDC122, CAB39L, ADNP2, YJU2, A2M, BEST4, APOBEC3C, CENPA, BID, ATL3, CDK8, STUM, B3GLCT, LINC02693, ANKS3, ATMIN, ABL1, BHLHE22, ATP5IF1,
CAPN7, CDR2, ALDH1L2, ATP1A3, CADM1, BEAN1, ARID4A, CDC45, ARPIN-AP3S2, C14orf93, CDKAL1, CFAP410, CCNA2, CDRT15P3, B3GALT5-AS1, ADAMTS6, BLOC1S1, ASPHD2, ATP5MC1, IFTAP, BCRP2, APOBEC3G, CELF6, C19orf25, CCDC32,
CCNG1, CBLL1, ASH2L, SPINDOC, ANKRD52, AMER1, BRK1, ADAMTS9, C7orf25, BBS10, LINC02872, DEUP1, MTNAP1, ATG4D, CCNE2, ARL9, ACAD11, CDC42, ACOT4, ASCC1, BCL2L13, C9orf163, CDCA2, C1QTNF2, AARS1,
AFTPH, APOBEC3F, A1BG-AS1, CCDC71, ABCC6P1, BMP2, ACOT8, ANLN, BRAP, ADGRF3, LIAT1, APLP2, MOSMO, CARD10, ATRIP, AKAP11, ARCN1, ALX4, CACFD1, CCDC90B, ACY1, ADAMTS4, CCDC107, CCSER2, CATSPER2P1,
AHSA2P, FBXW10B, C1R, BICD1, CCT2, CAPZB, ACVRL1, ANKRD12, AVL9, BANK1, ARRDC1, CDC42SE1, AAK1, BTN1A1, ATF2, ANKRD63, ANAPC15, BACH2, CBR1, CCDC77, BMP1, ASB7, CAMK1D, CBR3, CASZ1,
B4GALT5, BTG1, TMEM121B, ADISSP, BLOC1S5, CCNO, C1QL1, C1QL3, ARPC1B, AMER2, CAMKK2, CALCOCO1, NCBP3, ADGRL2, CAT, PAXX, BCAT2, XTBD1, BASP1, ABTB2, ALG14, ADRA1A, ATF4, DIPK2A, AEBP2,
APLP1, BTN3A3, ARIH2, ADAM23, C11orf87, B9D1, CHCT1, ADSS1, BTRC, TMEM250, C2CD4D, CALB2, ATP6V1G1, ACKR3, AQP3, ATP6V0CP3, ANOS1, CAMK1, ANK2, ARHGDIB, C3orf62, ABCF3, APH1B, ARHGEF16, CPAP,
AGO3, C11orf58, CDYL2, ALG10B, KYAT3, ANKRD13A, C1orf94, BTN3A2, CCDC85C, ADPGK, BRSK2, CDC14A, AMIGO3, CD72, BROX, ANGPT1, CDH24, CCDC47, CEP152, ABCC6P2, C1orf53, CATSPERG, AMMECR1L, ABCB4, C1RL,
BRCA2, CEP126, SPMIP4, AHCTF1, CAPN10, AATF, ABHD4, CCL20, ACTL6A, ATP5F1B, BEND6, C21orf91-OT1, PAK6-AS1, CALY, CCDC126, CD302, CCNE1, CDHR2, BTG3, CAPN1, BCDIN3D, AMD1, CCDC175, BCAS2, APBB1,
CENPM, ABI1, BCL6B, AGBL2, CARS2, BDNF-AS, CCDC152, C9orf50, BCAP29, CAD, ANKRD33B, CDH2, C10orf88, AVPR1B, ACOX2, ADAMTS20, ARRDC4, APOO, BFAR, CAPN5, AHDC1, ACAD9, ANPEP, CFAP90, AR,
ACVR1B, ABCA8, CACNA2D2, ATP8B1, ADAMTSL5, APOLD1, ADRA1B, ADK, CCT4, ARRDC1-AS1, BAP1, APBA1, ASPH, CCNYL1, ASXL2, AVPI1, ARF4, ALDH6A1, ARVCF, S1PR3, ARHGAP21, CACNA1C, ARHGAP5-AS1, AGPAT4, AKR1B1,
AIFM2, ATXN10, ANKMY2, AASDH, ARNT2, BUD13, C12orf43, ARL4C, CDC27, ANKRD26P3, ATP6V0B, BAHCC1, CENPT, GRK3, ARHGEF3, CCNA1, GET3, CCND1, BARD1, ALYREF, CCNDBP1, ACAP2, ATP6V0E1, C18orf54, NKAPD1,
BCAN, ASL, BOLA1, BRCA1, ATPAF1, BIN1, C2orf15, CCDC42, CBLN3, C1orf56, ANXA11, ANKRD18DP, ANKRD30B, BMP2K, BTN2A2, CADM4, ACE, AFAP1, ARPC5L, ARFGAP1, CDC16, ARPC5, ATP10D, ABHD17B, TRAPPC14,
C10orf67, C1D, ALMS1, ARL4D, ABCE1, CCDC180, ACAA1, ASB1, BAIAP2, C8G, CCDC62, ADGRV1, AGFG1, QTGAL, ANKRD13B, AK3, ACAD10, CCDC87, ACO2, B3GNT4, ADRA2C, CDK5RAP1, ATP1A1, BST2, C8orf33,
ATF1, CCDC167, REX1BD, ALKBH3, CASP4, BAG1, AGBL4, C8orf48, ANGEL2, ACSF2, C3orf70, ASS1, ACTR1A, CPLANE1, ATF7IP, ADCK2, CBX7, ABCC5, CALR3, CDH11, BCL2, CATSPERT, AP3D1, ABCA3, ARHGEF10,
VMA22, CCDC22, B4GALNT1, ADCY1, ANGPTL5, BSND, CD200, DCPH1, CDAN1, C16orf95, ARL2, ARSK, ANGPTL1, CCT6A3P, ALDH1B1, SHFL, CCDC102B, RBIS, NDUFAF8, BLOC1S6, ABI2, ADPRS, AKR1B15, CDT1, ATP13A1,
POPDC1, ALPL, BUB1B, BLOC1S1-RDH5, AP1S3, ALDH4A1, AFAP1L1, CD9, AMACR, CDH10, BCL7A, ANKRD49, CCPG1, AXIN2, ANKRA2, BEX4, CDK2, C1QTNF4, CBLB, C2orf68, ARG2, ACOX3, BMPR1B, FAAP24, CARS1,
CEP162, ALG5, ODAD1, ALAD, ACTRT3, C5orf52, AP5S1, C11orf71, ASTN2, GATD3, AFAP1L2, CCDC148, ADAM9, ILRUN, CDKL5, C1QBP, BHLHE41, ALKBH4, CASS4, ALDH3B1, ATP6V1C1, ANKRD45, ABHD12B, ANO3, ARAP3,
ARF6, ADNP, B4GALT1, BUB3, C1RL-AS1, CDK18, AKT2, ANKZF1, ADO, ARMCX1, AURKB, C12orf71, CADPS2, ARPC3, ARMC1, GON7, BBS5, AGMO, FAM174C, BUD31, CDKN2C, B4GALT7, CCDC25, AGPAT5, BRI3BP,
CCDC93, CCDC71L, CDH7, ANKEF1, CD248, ASB6, ARAP2, APAF1, CCND2, ARHGEF10L, ARMCX5-GPRASP2, BPTF, ACTR1B, ARMC10, DMAC2L, ACER3, CDK5RAP3, ASPM, AUH, BLOC1S3, ATP5MJ, ARRB1, AHNAK, BOP1, CCDC34,
ATP5F1E, BTD, CCNT1, CFAP299, CENPS, ATG4A, ACSS3, ALX1, CDKL3, CAMSAP1, AAGAB, C1orf174, AAMDC, CEP135, CA2, CCDC80, ABHD11, CDC37, ATP6V0D1, CBX2, C1orf216, BCOR, CCDC178, BRI3, CCM2,
MTRFR, CCT7, BBS2, CD109, ADAMTS2, BHLHE40, BMS1P4, ACBD6, DOCK8-AS1, ARRB2, CELF4, BAK1, ASAH2B, C11ORF48, CDKN3, BATF3, ARMCX4, C7orf57, ASTE1, MIX23, ADRB2, AACS, BACC1, AK9, ADD3,
PHAF1, ANAPC7, ATP9A, CEBPA, ACOX1, BCAR3, ATP6V0A1, CDK17, CA12, C5orf22, ACTMAP, HDIP1, C22orf46P, CALD1, CAPRIN2, C1orf122, B4GALNT2, BAD, CDS2, CBLN2, LINC01621, CCDC137, CA3, ANKIB1, FAAP100,
ACVR1C, BTBD3, ANTXR2, ARHGDIG, CDC40, APOD, TMEM268, ATRN, RNF32-DT, ADAMTS5, FNDC11, B3GALT2, ADAMTSL1, CDK5RAP2, ARL6IP1, BAZ1A, ADGRB3, CD59, ARK2N, ATAD1, ABHD6, BRINP1, C1S, TRIR, ATG9A,
BBLN, ATRX, C19orf47, C22orf39, ABHD17A, ANKRD28, CD74, ARMC9, BCL9L, DORIP1, BBS1, C17orf107, ALDOA, CANT1, ALS2, ANKRD13C, C1orf115, ALG1L1P, BBC3, CACNA2D1, ASAP3, CDC23, ANAPC1, AXDND1, ANAPC4,
CA14, BET1L, ALG2, ANKRD1, CARHSP1, MAIP1, APOA1, CCT6A2P, BNIP3, BSN-DT, CD1D, AOX1, CABCOCO1, CDC20B, C3orf52, ADPRM, ADAMTSL4, CCDC43, C8orf34, CACNA1B, A4GALT, ACSF3, B3GNT7, ATG14, AHNAK2,
ALPK3, APLN, ANKRD20A5P, C20orf144, ABHD3, AAR2, CCDC66, CAPS2, ADRA2B, ASCL2, CCT3, CAGE1, ARMCX6, CACUL1, ARL4A, CCBE1, ATP1A1-AS1, ARHGAP11B, ATXN7L1, AIFM1, ARID4B, AK2, CACNA1H, ABHD14B, ANKRD54,
APOL2, ANKS6, CD160, ANKRD6, BACE2, AP3S1, CD58, ASAH1, AGAP11, CD24, ARL6IP5, BCL7B, CALU, BMPR2, DEMA1, BDKRB2, CEMP1, C1GALT1, ADAMTS9-AS2, CFAP298, TWNK, CDK9, ARSB, C12orf57, ASRGL1,
TLE5, CYBC1, ACTR10, BABAM1, TEDC2, ANAPC5, CFAP77, SPOUT1, FSAF1, BAG3, C18orf32, AUP1, CDIPT, ANP32E, BNIP3L, ADAM10, BOLA3, BHLHA9, SNHG32, ACACA, AGAP3, AKAP1, CASKIN1, BMAL2, AXIN1,
ABTB3, CACNB3, ACSL4, AZI2, ATIC, ARFRP1, ADAT3, VPS50, AP3B2, ATP2A3, CDC26, CCDC59, SVBP, CEBPZ, CDV3, CDC42EP2, ARFGAP2, ANKRD36BP2, BCL7C, ADGRE2, ATRNL1, ARMC2, BRWD1, CAMK2N2, ATXN1,
CDC42EP5, C1QTNF6, RTRAF, ACP2, ARL8B, AEN, CFAP65, AFF1, ASF1B, AGTRAP, ABCF2, AP2A2, BMP5, CENPQ, FAM120A2P, DNAAF8, ANAPC13, C1GALT1C1, BMP6, ACAA2, BZW1, ACP6, CD40, AKAP8, HOATZ,
ARID5A, APBA3, ATG16L2, BARHL2, ACHE, BCL2A1, C2CD4A, ADAMTS3, AK1, ASXL1, CDC25C, ASB16, ADH1C, ADAM11, BTBD8, CCDC121, CDON, CDKN2AIP, GOLM2, ASCC3, CDC123, APOBEC3D, ATP5PD, CAND2, AVEN,
ARHGEF12, CCDC63, ZNG1A, ARL5C, ALG3, CLBA1, BBS7, ADAMTS7, POPDC1-AS1, APIP, AKR1C1, CALR, AMZ2, CALHM2, CACTIN, ASNS, CDC37L1, ATP8A1, ARHGAP6, CCL2, AMT, ALDH3A2, ADAMTS15, HPF1, CCDC24,
AFF2, BBX, BCKDHA, BOK-AS1, BEX2, ARPC1A, BRPF3, ATAD3A, CAMTA2, ARFIP2, CCDC163, CABIN1, AIMP2, AGFG2, AGO2, ARL8A, ATXN7L3, PEX39, CECR2, ATG12, ATL2, ANKFY1, CCDC40, AP4B1, CDO1,
ARHGDIA, ABHD14A-ACY1, CDH12, AGRN, ABCA11P, C5orf24, BPNT1, INAVA, BABAM2, CBX6, C1orf52, C1orf50, ABCA2, ATP10A, CFAP206, ATF6B, ATP5F1D, APOE, ADAMTS12, ARMC3, ARL5A, C19orf12, LINC03042, CDK11A, B4GALT4,
ADORA2B, ACP3, CCDC85A, ASF1A, ADGB, BNC1, CAB39, ARSL, ALG1, ALKBH6, BAG5, ALOX12, EPCIP-AS1, C5orf34, ODAD3, CDADC1, CACNA1D, BCAP31, ARHGAP26, MCUB, ANXA2, ALKBH2, C16orf86, ALG11, ARID3A,
ARL14EP, CBARP, ADGRL4, AP1G1, ARFIP1, STMP1, ANKRD26, AXL, BCL11B, CD93, C6orf52, CDNF, AP2S1, ALS2CL, BRMS1L, BCL2L10, ACTA2, C6orf62, CCDC102A, GPRASP3, AP2A1, SHLD1, CENPI, ADRA2A, CFAP119,
CDK2AP1, C8orf44, C15orf61, AKAP13, ABCC13, CHLSN, C17orf100, ASPHD1, CALM3, ART5, CENPBD1P, CACNG4, BORCS7, AP4E1, ABCA7, ACAD8, AMN, CA5BP1, AANAT, CA7, BBS12, POLR1G, ACTG1, AP5M1, CDC25B,
CALCRL, CASC2, ADORA1, ARFGEF3, PGGHG, BDP1, AP3S2, CD63, CCNF, ATG2A, DNAI7, C10orf95, CCDC112, PCOTH, BBS9, ATP8B5P, MIR1915HG, ACTL10, ANO4, C2CD2L, AREG, CCDC106, AKTIP, ACTB, CDH9,
ADIPOR1, ODR4, CDH6, CDC5L, CDK7, SPMAP1, BCLAF1, LINC03124, BICD2, CCDC61, CCNK, AP3M2, BATF2, ACYP2, C9orf40, ANXA3, ANXA1, ABCD3, APPL1, CAMTA1, CDK4, ACADVL, CCDC88A, CADM2, ARHGAP4,
BTF3, C1QTNF1, CCT6B, ALOX15B, C1orf54, CAMK2G, AADAT, CC2D2A, CDKL2, CC2D2B, CDK12, ABCB1, AP1M1, CD274, CFAP95, ABR, C1QTNF7, AMN1, C21orf91, ERG28, ABHD8, ARHGEF39, ATG16L1, APOL6, CARD8,
APTX, ATG5, C1orf159, ABCB10, SPACA9, C14orf132, BCRP3, CACHD1, BCL2L12, CATSPERD, CDK19, ACAP3, ARIH1, CD2AP, DNAAF19, ACOT12, CAV2, CDH3, ZNG1B, BCO2, ANGPT2, CCDC9B, CDCP1, CDC25A, AJM1,
ASAP1, ARC, CEP170, AHI1, BLOC1S5-TXNDC5, ACKR4, ATXN3, ATP6V1B2, BUB1, CD55, BKGD, BLM, ATP2B4, C15orf40, ALKBH8, AOPEP, ACADM, CDR2L, ARHGAP18, ACBD7, BIN3, ADM2, AKR1E2, ABCD2, ARHGEF40,
ASB5, B4GALT2, AGTPBP1, CEBPG, AMDHD2, BCO1, VPS35L, ALPK1, DMAC2, ANTXR1, BRPF1, BCCIP, B3GNT8, ARMCX3, ACCS, MTRES1, BNIP1, ARL10, MYG1, ADAR, ABCA6, BEX1, ARL6IP4, CCNH, APLF,
CEP104, BAIAP2L1, C11orf96, ABHD15, AMOTL2, CARF, CDA, LINC02897, CBX4, AAAS, AGL, ACAT2, ARHGEF2, ABHD14A, CDKN2A-AS1, ADORA2A-AS1, BIRC3, ALG12, CCNB1IP1, BSDC1, GPAT4, BBOF1, BRMS1, CFAP184, ARPP19,
AP2M1, ABCC4, AP1AR, ATP6AP2, ABHD5, CDK5, AP1S2, CARD6, ARMC7, AKAP10, BTBD1, ANKRD29, CCDC97, CCDC170, MACIR, ABCA5, C1orf220, CCP110, AGAP1, BAZ2A, BANF1, ABCB6, ARHGAP33, C4orf36, ANKRD65,
HIKESHI, ALDH7A1, ACVR1, CFAP161, AP1G2, CAMLG, ARMH3, ARHGEF17, ACSL6, CFAP210, HROB, CAPZA2, ALG13, C3orf80, TMEM267, BCAM, CDCA5, ATP2A1, APBB3, BAALC-AS2, BCR, CA11, CBR4, APMAP, ACTR3,
ABCC3, ATM, IHO1, ARMC8, BEGAIN, ATP6V1A, ANKRD36B, ARMC5, ADCY5, C18ORF21, C3orf36, CCDC85B, CD164, ARHGEF25, CCNG2, ASB3, AP4M1, ANKRD46, ARHGEF28, SMIM29, CCDC13, BRD3, CARD16, ARMCX2, AP1S1,
ZNF22-AS1, CC2D1A, ABCG4, BAALC, C3AR1, AMPD3, ACVR2B, AUNIP, AIRIM, BRD1, CENPF, CCDC186, ATP1B2, CCDC51, AS3MT, CCDC12, MISO1, CEP15, HAPSTR1, C12orf56, AASDHPPT, AHCYL2, ATF7, FAM241A, BICC1,
ABCB9, CARD11, ADAT1, BOK, ATG2B, ASB13, CD276, ADAM17, ARHGAP22, ARHGEF26, SLF1, BIRC5, ARL17A, CENPS-CORT, AGPAT3, BET1, KICS2, BAMBI, CIMIP5, ARL5B, ANKRD34A, PGCKA1, CECR7, BCAR1, CFAP20DC,
ATP6AP1, ADCK1, ADAMTS19, LINC02875, CCDC15, CALM2, ATAD5, CEP112, C22orf15, ARHGAP44, CCDC174, ALDH5A1, ANKRD33, ANKDD1A, CD68, AGK, AHCYL1, NICOL1, ARAP1, AFG3L1P, APOL1, AJUBA, ATP2A2, ARHGAP42, BTBD9,
ALDH2, AKAP9, CDK16, ALK, ABCD4, ANKRD17, CENPV, ATG101, DGLUCY, ASGR1, ADCY4, CD2BP2, BTF3L4, CDPF1, CAPZA1, BIRC2, AUTS2, COA8, TSLIG2, ANKAR, CDIN1, APEX1, CCDC169-SOHLH2, EPOP, ADGRE5,
KCNJ5-AS1, ADGRA3, BMP4, ATP5PF, ADAM32, BEND5, CCDC169, CCDC142, CD14, AGBL5, ABRACL, AKIP1, CCNJL, CCNI, CD99L2, CCDC159, CBS, CASP6, ACTN2, ASCC2, TMEM132E-DT, BANP, BCL2L11, AIDA, BORCS7-ASMT,
AGPS, CDC20, B3GALNT2, ABCA10, ATAD3B, AKAP12, AP4S1, CASP2, ABCC1, ABCG2, ASPSCR1, CDCA8, AGBL3, ANKRD35, CENPU, CDC42BPA, BZW2, CDK1, ACSL1, CDC42EP3, C20orf96, TRMO, BCS1L, BIK, ARID1A,
CDK13, ARMC6, AMIGO1, ATP5PO, C11orf24, ARHGAP40, CDC34, ANO2, CAMKV, CEP120, CDIP1, BIRC6, C16orf46, ALDH1A3, ACTR5, CDC42SE2, ANXA2R, BMAL1, CCDC138, ARL11, ABHD1, APPL2, YJU2B, ADRA1D, ARSA,
C2CD2, CDC42BPB, B3GALT4, ABTB1, C1QL4, CASC15, ANXA5, ALKBH7, ARSG, ANKS1A, BMPER, LY6S-AS1, CCDC18, AKR7A2, ATOH8, C8orf82, ARF3, ARAF, CA5B, ARF1, ALKBH1, ATF5, CENPE, EMSY, TIMM29,
BTN3A1, CAPRIN1, ATG3, CACNB1, ADSS2, BSG, B2M, CDC42EP1, ALDH9A1, CFAP300, BCL2L2, ATP6V0E2, CFAP68, CIMIP6, ATXN7L2, ASH1L, BFSP1, CENATAC, BTG2, ALG8, C6orf120, CAHM, BRINP2, RMP64, BRAT1,
CD151, ARHGEF7, C11orf68, B3GALNT1, ANKHD1-EIF4EBP3, CD38, ANKS1B, ALDH18A1, ACOT9, ATP5MC2, ADCY8, ARHGAP11A, AKR7A3, CDKL1, CCDC160, RMC1, ZNG1E, C20orf141, AMBRA1, ARID2, CDH23, CD46, CA13, BECN1, ATAD2,
ANKRD24, ZNG1C, CACNG8, ANKHD1, ASB9, C6orf89, JHY, ADAM15, BAZ2B, PRXL2C, BAHD1, BLCAP, BMERB1, ANP32B, ADAMTSL3, CEMIP, ATP7A, AGMAT, ARSJ, CAND1, ABCA9, ARHGAP20, C2CD5, ANAPC10, ARID3B,
CBX3, ATP6V0C, ADD1, ANXA6, BTAF1, AKT1S1, CASP10, BDH2, MAPDA, AZIN2, CABP1, ACYP1, AIFM3, ARHGAP27, CCDC136, LTAP1, AASS, C2orf42, ACTR8, ADCY6, BAIAP3, ATP13A2, ANXA4, ATG7, CDKN2A,
C2orf69, AVPR1A, CDK14, ANKRD50, CCDC74A, ATP5MF, ADGRF4, ANK3, BMP8A, RPP38-DT, ADPRH, ARNT, AHCY, AKIRIN1, TCIM, BST1, ADAM19, BSCL2, C1orf21, CDC14B, CARD19, APRT, CBX5, AP1B1, FIRRM,
BPHL, B3GNT2, ABCA1, ANKLE2, CCRL2, ALG9, CENPO, BTN2A3P, CCDC127, C8orf58, CCDC7, ANKRD40, C17orf75, CARD9, AZIN1, BSN, ATXN7, AURKAIP1, CDS1, CDC7, BCAS4, BCL11A, MRNIP, CCDC39, AQR,
B4GALT3, CAMK2D, BSPRY, ATP8B3, CD82, ARTN, CCSAP, CCNI2, ANKH, CDKL4, CYREN, C1orf74

Gene list: H3K4me3_choroid plexus epithelial cell_hg19_2
